congenital disorder of glycosylation, type IIy
Homo sapiens, GenCC gene-disease validity submissions

Identifier: MONDO:0859356

Genes (1):
- GET4 (guided entry of tail-anchored proteins factor 4): limited (autosomal recessive, Ambry Genetics); limited (unknown, Labcorp Genetics (formerly Invitae)) PMID:28191890 PMID:31175295; limited (autosomal recessive, PanelApp Australia) PMID:32395830
